Organism: Homo sapiens
Source: Orphanet rare diseases and associated genes

Associated genes (1):
- MGAT2 (alpha-1,6-mannosyl-glycoprotein 2-beta-N-acetylglucosaminyltransferase): disease-causing germline mutation(s) (loss of function), PMID:20301507

Disease: MGAT2-CDG
A rare form of disorder of protein N-glycosylation characterized by facial dysmorphism (large, posteriorly rotated ears with prominent antihelices, convex nasal ridge, open mouth, large and crowded teeth), stereotypic hand movements, seizures, and varying degrees of developmental delay. A bleeding tendency is also observed and this results from diminished platelet aggregation. The disease is caused by loss-of-function mutations in the gene MGAT2 (14q21).
Identifier: ORPHA:79329
Parent terms: is a Congenital disorder of glycosylation with cardiac malformation as a major feature; is a Disorder of protein N-glycosylation; is a Congenital disorder of glycosylation with neurological involvement; is a Rare syndromic intellectual disability without multiple congenital anomalies/dysmorphic syndrome
